# short-chain 2-methyl fatty acyl-CoA dehydrogenase activity

Organism: Drosophila melanogaster
Source: Gene Ontology annotations
Aspect: molecular function
Evidence codes: IEA electronic annotation; ISS sequence or structural similarity

Catalysis of the reaction: Catalysis of the reaction: a short-chain 2-methyl fatty acyl-CoA + H+ + oxidized [electron-transfer flavoprotein] = a short-chain (2E)-2-methyl-2-enoyl-CoA + reduced [electron-transfer flavoprotein].

Genes annotated directly (1):
- CG3902 (uncharacterized protein): enables, IEA; ISS

Identifier: GO:0003853
Parent terms: is a short-chain fatty acyl-CoA dehydrogenase activity
